Phenotype: abnormal mitochondrion organization
Species: Schizosaccharomyces pombe
Database: PomBase single-locus phenotype annotations
Description: A cellular process phenotype observed in the vegetative growth phase of the life cycle in which mitochondrion organization is abnormal. Mitochondrion organization results in the assembly, arrangement of constituent parts, or disassembly of a mitochondrion, and includes mitochondrial morphogenesis and distribution, and replication of the mitochondrial genome, as well as synthesis of new mitochondrial components.
Identifier: FYPO:0000809
Synonyms: abnormal mitochondrion organisation; abnormal mitochondrion organization during vegetative growth
Parent terms: is a abnormal cellular component organization during vegetative growth

Genes whose perturbation gives this phenotype (2):
- mtf1 (RNA polymerase-specificity factor Mtf1): mtf1delta (deletion, microscopy) PMID:21357609
- rpo41 (RNA polymerase Rpo41): rpo41delta (deletion, microscopy) PMID:21357609
